synaptic growth at neuromuscular junction (GO:0051124)
Drosophila melanogaster, FlyEnrichr library GO Biological Process GeneRIF Predicted zscore

Set type: genes predicted for the term from their co-expression with genes already linked to it

Genes (84):
rhea, uif, Ephrin, mav, rols, Nf1, Dys, ck, Dhc64C, PlexB, Inx3, Pcf11, zfh2, sinu, pyr, kug, vn, mew, Bruce, Ptp4E, fng, Itpr, wit, ds, 18w,
fz2, heph, Tnks, vari, bowl, CG3632, klar, par-1, Cap-H2, Tollo, CtBP, fra, exd, Inx2, mys, crb, dally, Fas3, Slik, Cip4, dia, ci, Dad, dpp, l(2)gl,
Lrrk, mib1, Ncc69, sas, beta-Spec, chico, AGO1, PlexA, ec, sano, aPKC, Ptp10D, ft, Ser, kel, wnd, EcR, N, Ada2a, Egfr, mth, Eph, disp, tud, dlg1,
ed, dlp, Gli, Pkn, shg, DCP2, Nrx-IV, Cad96Ca, Nrg
